Organism: Homo sapiens
Source: Harmonizome dataset Achilles Cell Line Gene Essentiality Profiles
Set type: cell line
Association: gene-cell line associations by sensitivity of cell line to gene knockdown
Measurement: relative cell proliferation

Increased fitness (220):
HEY2, PLAGL1, GRIK3, MSL2, MED12, TADA3, DNAJC16, PPP2R3B, FFAR3, GBX1, FLT3, IL18R1, CYP26B1, ENTPD2, LOC647208, GNE, PEBP4, MTA1, CRADD, UGT1A1, GALR2, FARS2, HOXD11, SRGAP2, KLK8,
PITRM1, BMP3, SGCB, SLC35A4, AKT1, TUBB, ANP32B, BHLHE22, LOC390705, SLC10A5, SEMA5A, PPME1, RNF149, SLC33A1, SORCS3, TPMT, PRDM12, LGR6, SYT10, AEBP1, IDI1, SLC3A2, ONECUT2, TCEAL1, MED20,
USP40, SPTAN1, SMPDL3B, UBL4A, NOX4, SRRM1, UGP2, AATF, HDAC10, ZNF32, FGF3, EDN1, LRP1B, ZKSCAN4, PHF3, IL4, MS4A7, HTR2B, STX4, IKZF5, RHEB, PCDHB14, SUB1, GPR146, ADGRE3,
ICAM4, CASP7, ATP1A1, MUL1, PPP1R15B, ETFDH, CYBRD1, PLCH1, ZNF334, TRIM45, RCSD1, SLC6A4, KCNB2, GNAL, GPR15, SP5, LHB, CD79A, PLRG1, PRKY, OR2S2, CDC34, LILRA3, PRKCQ, MBIP,
ADIPOR2, CACNA2D2, IFNA6, ATN1, PCDHB9, MPO, DLL3, NDUFB7, HSPA2, DHX30, CDH3, DICER1, PTPN12, PLPPR3, H2BC3, PLSCR4, P2RY8, GPBAR1, UCHL3, LANCL1, CKS2, SLC26A1, GUK1, ACOX1, XRN2,
FIP1L1, GFOD1, PCSK6, CLN8, ARPC4-TTLL3, ZSCAN20, SARDH, CYB561, FOXH1, ARHGAP24, DEGS2, SYTL2, HBD, D2HGDH, FGD5, RAB3A, COQ3, ALDH8A1, CDK13, RNPEP, PDP1, NFE2L2, ABHD2, RXRB, CADM3,
PKHD1, ERI1, PIAS4, SSBP4, MED17, HS3ST5, PRODH, HLA-DRB4, CFD, LBX1, KRT19, RAPGEF4, SEMA3A, CALML5, MTHFD1, DLX1, GRIN2A, ADAMTS1, PIP4K2C, DCT, SNTB2, PTPN11, FAF1, P2RX2, BPGM,
CWC22, TBL1XR1, RAB43, OGFOD2, OR2T4, C4BPB, PGRMC2, PSMD9, GDF11, HLA-DRB6, LOC650157, IGFBP1, APOM, COBL, UBAP2, NME4, RNF130, TRIM41, AP3S1, RTP1, HS6ST2, DIAPH2, ZNF433, UGT1A5, FBXL19,
CELA2B, PITX3, NFATC2, HNF1A, ANK2, ZNF146, ATP5PO, TMPRSS11D, DUS3L, MMP26, AKT3, HBE1, ZNF787, SOX4, KCNG4, MICU1, UBAP1, TRAT1, DRD4, C11orf24

Decreased fitness (220):
PGD CTTN DAP SYNJ2 HIPK4 UBE3A ZFHX3 HERC1 NDUFA5 JMJD6 NR3C2 PRAG1 BRD2 PDS5B MS4A6E UBQLN1 FCRL5 RGS4 GUSBP1 TUBD1 MYH7 SBNO1 TPST2 PLCB3 UBA3
GNGT2 BATF WEE1 NRL NT5M HNRNPR F2RL1 RHOT1 CTDNEP1 DCST1 CD81 SPNS1 DMRT1 NLRP12 CHGA ASNS GLRX2 HNRNPU LILRP2 LOC442028 SSTR2 IGFBP4 EIF2D SCARF1 TGFBR3
SPRY4 RALBP1 MAPK13 PGP ATP1A2 CHRD PKD2 SLC71A2 APOH DDX4 HYAL1 RGS11 TMF1 OPN4 CEBPD ZNF620 LSR SOX10 ZNF702P CTSB TFAP2A CDH6 NR0B2 ACHE PLA2G3
KISS1R ZNF154 MRRF SNRPF SEC13 OR8A1 TMED2 NPR2 PCDHA10 SGPP2 TRIM49 MRM2 SV2B RNF183 STAMBPL1 POFUT2 SMAD2 BRWD1 SEM1 NRIP3 ADAM29 H2AC17 RAD17 MDC1 CSF2
SPRED2 ST3GAL1 NFKBIB KRT28 GGT3P UROD IL16 AGAP2 SLC14A2 URI1 SLC16A6 LMNB1 INSM2 ZNF626 CNOT4 XIAP MRGPRF SFSWAP ELOC S100A6 IMPACT MED30 IRF2BPL DGKB BCL2L2
PIK3R2 PTRH2 NELL2 ZNF91 ANXA8 GOPC SLC9A5 ZNF382 IFNA7 PAWR PDE7B LAMP2 UBE2A CDKL3 GUCY1B2 CCL19 ZC3HC1 UBE2H PHLPP1 AJAP1 MAN2A1 PPFIA1 IFNA5 RAB11FIP3 ELP4
AKR1B1 TESK2 TULP4 INPP4B BCKDHA PPP2R2A GGTLC1 SHLD2 CHEK1 CHFR CYB5A H2BW2 AVIL PABPC1 CIB4 PRPSAP2 DHX37 ROBO3 PKMYT1 PCDHA13 PRKG2 PCDHA11 ARHGEF2 FCER1A BBS4
IFIT3 SLC12A6 FCGR2B IFNA4 TLR4 KCNT2 RNF168 TIGD6 CCDC146 SCN11A TIMM8A SNX29 GPR135 RAP1GDS1 UBE2D1 ST13P4 TMED7 ZNF569 RAN EFNB2 MMP8 KIR2DL1 SCAF11 TEC SPOCK3
ITGAL WTAP COG3 TMED6 TAF3 PPP2CA TP53 RRAGC USP14 RET ACOT2 SPIB BCL7C HECTD1 ARHGEF12 ZNF148 EXOSC4 CERT1 ANAPC16 PDLIM5

Gene list: HS944T
disease: melanoma (skin primary) (Cell Line Ontology, CLO_0004247)
